# mhc protein complex

Organism: Homo sapiens
Source: Harmonizome dataset COMPARTMENTS Text-mining Protein Localization Evidence Scores
Set type: cellular component
Association: protein-cellular component associations from automated text-mining of biomedical literature
Measurement: association by text-mining

A transmembrane protein complex composed of an MHC alpha chain and, in most cases, either an MHC class II beta chain or an invariant beta2-microglobin chain, and with or without a bound peptide, lipid, or polysaccharide antigen. (Gene Ontology, GO_0042611)

Genes (371):
CD86, CD4, CD80, HLA-B, CD40, CIITA, HLA-DRB1, ITGAM, CD83, KLRA1P, ICAM1, HLA-DMA, RFX5, HLA-A, RFXAP, CSF2, CD276, B2M, FOXP3, CCR7, MARCHF1, LY75, HLA-E, CD1D, KLRK1,
TLR4, RFX1, RFXANK, TLR2, LILRP1, HLA-C, CD69, TAPBP, HLA-DPB1, LILRB1, AIF1, TNF, CD1C, CD207, ITGAE, MICA, EDA, CD40LG, CD19, IL1B, ZBTB7B, CD68, DHDH, STAT1, SIRPA,
TLR9, CD44, MYD88, CD5, KLRC1, KLRD1, HLA-G, USH2A, LAG3, NCR1, ZXDC, CD1B, IL4, CD163, IFNA1, IL2, CD74, CCR2, IL10, ITGAL, CD8A, MOG, MRC1, PRF1, CD200,
CTLA4, FOXN1, ERAP1, THY1, GZMB, LILRB2, PACS1, ZXDA, CD209, CX3CR1, FLT3, LILRA6, IRF1, LAMP1, MBP, IDO1, CD58, ANKRA2, CDR1, OSTC, HCG4P11, HLA-F, ITGAD, CXCL10, CCL2,
HFE, VCAM1, TSPO, TGFB1, PMEL, TRAC, IFNG, FER, CS, SPPL2A, CD79A, LYZ, CD34, KLRF1, ARG1, TFRC, CD48, TLR3, DCT, HLA-DQB3, MARCHF8, GJB6, PTPRC, FASLG, SOCS1,
MICB, TYROBP, CTSS, IL6, CALR, HLA-DRB5, AIRE, CCL21, CCL19, HLA-DRB4, LCK, CCL3, CXCL9, MYBPC1, HLA-DQA2, RAE1, CDR2, ARF6, S100A9, BCR, HLA-DQA1, CD81, NCAM1, CCR5, MRPL33,
AZGP1, RAG1, KIR2DL1, MYL1, IL2RA, RAG2, CD9, MEX3C, CD200R1, IL1A, PRKN, NOS2, CD247, HSPA4, FGF6, MIF, IRF4, CXCL1, IGF1, PSMB10, TNFSF4, GFAP, IL12B, MARCHF9, ZBTB46,
PRDM1, NELFCD, TNFRSF18, KLRB1, CD8B, CCL22, NCCRP1, RETNLB, MYF6, HSP90B1, LTA, ZCCHC7, IL15, LILRA5, KIR3DL1, IL17A, BTNL2, IFNAR1, CD63, CD274, STAT3, CD37, SELL, ABCB9, CR1,
KIR3DL2, TLR7, CD38, CCL5, ULBP1, CANX, TMEM129, UBE2J1, IRAK3, IFNB1, CFAP70, CEACAM1, DERL1, IFNGR1, FUT2, RELB, CEACAM5, ICAM2, DNAH8, STAT6, MSR1, SLC46A2, ICAM3, TSHR, TAP2,
SYK, TREM1, PLA2G4E, FCGRT, HCK, STT3B, MLANA, CD1A, SPATA19, MYH6, IRF7, VEGFA, INS, LUM, SELE, IRF2, CD300C, HBA1, TIPARP, JAK1, NLRC5, CD82, IL23A, HBA2, LUZP6,
CD59, GZMA, TSLP, TBX21, EOMES, RUNX3, ERBB2, CD53, CD24, BATF3, ARMC3, UBASH3A, CXCR3, TNFRSF1A, MRAP, MARCHF4, RIGI, PDCD1LG2, CD27, GMEB2, SERPINA5, CARD17P, ARL14, PACS2, PAK2,
TNFSF10, BSG, TG, CTCF, FCGR2B, TIGIT, UBE2J2, PSMB8, UTY, FURIN, CSF2RB, CTCFL, KLRC2, LILRA1, DLL1, P2RX7, CKM, SYVN1, PDCD1, NFYB, ST3GAL1, NKG7, CYTH3, ITGA4, KCNT1,
CTSD, JAK3, HLA-DOA, MSTN, ACKR1, CCL25, CD1E, KLRC3, IL17F, KIR2DL2, DPPA5, NECTIN3, OASL, IFNAR2, DDX1, NLRP10, IFIT5, DNAJC1, CTAG2, BAGE2, BAG5, GATA3, MCOLN2, MAGEA3, WARS1,
PARP9, GAS7, HLX, IL17RA, IL23R, CLEC2D, IL19, HLA-DMB, MX1, MT1E, CSF1R, COX5B, KPNA6, MAGEC1, CCR6, CLEC9A, MCM8, HADH, BTNL9, NLRP4, CD22, GYPC, SLC43A2, SKIL, PSMC5,
PDPN, CD79B, ITGAX, SLC8A3, TLR6, CD55, ESX1, SRSF1, ANGPTL1, PFKM, FMNL2, ULBP3, SLAMF6, GAPDH, HECA, XCL1, PRNT, MAFB, PI3, CD300A, HMGB1
